# May-Hegglin anomaly

Organism: Homo sapiens
Source: GenCC gene-disease validity submissions

Genes (1):
- MYH9 (myosin heavy chain 9): strong (autosomal dominant, Genomics England PanelApp)

Identifier: MONDO:0007954
